# carbohydrate binding (GO:0030246)

Organism: Rattus norvegicus
Source: miEAA, GO Annotations indirect mature

microRNAs (1):
- rno-miR-1-3p
